# TASOR (transcription activation suppressor)

Organism: Homo sapiens
Source: GTRD 20.06
Method: at least one ChIP-seq meta-cluster of the factor in the promoter, -1000 to +100 bp from the transcription start site

Bound genes (309):
AASDH, ABT1, AC007663.3, AC008764.6, AC009403.2, AC068205.2, AC073263.2, AC073389.1, AC087239.1, ACO2, AFF1, AHCY, AKAP1, AL034548.1, ANKRA2, ANTKMT, ARHGAP28, ARID5B, ASB7, ASNS, AXIN2, BAG5, BET1L, BIRC2, BOLA1,
C1orf122, C4orf36, C4orf46, CACUL1, CAMKMT, CCDC138, CCDC174, CCDC184, CDC40, CDCA7, CDK2AP2, CDK7, CDK8, CDKN2C, CEP192, CEP290, CEPT1, CHAC1, CHEK1, CHERP, CHMP4B, CIAO3, CLASP1, CLEC16A, CNIH2,
CNOT11, CNPY4, COA8, COPB1, CORO7, COX4I1, CRLS1, CSNK1G2, CTNNBL1, CWF19L2, CYB5D2, CYCS, CZIB, CZIB-DT, DCAF8, DDI2, DDIT4, DGCR6L, DLAT, DLD, DNAAF5, DNAI7, DNAJA3, DNAJC19, DNAJC9-AS1,
DNTTIP1, DPH5, DPH5-DT, DPY30, DRAM2, DTWD1, E4F1, EED, EEF1G, EIF3D, EIF3K, EIF4B, ELOA-AS1, ELP3, EMC8, ENSG00000170919, ENSG00000224647, ENSG00000227540, ENSG00000228327, ENSG00000241721, ENSG00000245958, ENSG00000254333, ENSG00000256500, ENSG00000260498, ENSG00000261420,
ENSG00000266969, ENSG00000269921, ENSG00000272645, ENSG00000279306, ENSG00000282988, EPRS1, ESYT1, ETFDH, ETFRF1, FAAP100, FAF1, FAM117B, FAM227B, FAM229B, FKBP15, FKTN, FKTN-AS1, GCLM, GGCX, GNL3, GOLGA7, GPBP1L1, GTF2IP12, GUSB, GZF1,
H1-10, H1-2, H2AC10P, H2AC11, H2AC12, H2AC17, H2AC20, H2AC21, H2AC6, H2AC7, H2BC10, H2BC11, H2BC12, H2BC17, H2BC18, H2BC21, H2BC4, H2BC5, H2BC7, H3C12, H3C8, H4C2, HAT1, HAX1, HCP5,
HERPUD1, HIGD2A, HS2ST1, IARS1, IFT122, INHBE, IPO8, ITFG1, KIAA2013, KIFBP, LEO1, LINC01359, LINC01409, LINC02482, LINC03235, LINS1, LOC101927608, LRRCC1, LSM4, MAP4K1, MARF1, MBD4, MCM8-AS1, MCTS1, MED29,
METTL13, METTL3, MIR3124, MIR3143, MKS1, MPC1, MPG, MRFAP1, MRFAP1L1, MRFAP1L2, MRPL15, MRPS16, MYO19, MYO9A, MZF1, NAA30, NAALADL2, NCOA5, NDE1, NDUFAB1, NDUFS5, NEURL4, NFKBIA, NIFK-AS1, NOAZFP,
NOL6, NSUN5, NUDT9, OSTC, P2RX6, PAF1, PARG, PARGP1, PBRM1, PCK2, PCNX4, PCNX4-DT, PDPR, PDPR2P, PDSS2, PHAF1, PHF5A, PHKB, PIGK, PIGW, PITHD1, PKN2, PLEC, PPP5C, PREPL,
PRKAR1B, PRPF31, PSMB6, PSMD8, PYCR1, PZP, RAD52, RALGAPA1, RBM33, RBM33-DT, REXO2, RHBDF1, RIC8A, RIOK2, RNF111, RNF187, RNF7, RPL23A, RPL23AP79, RPL32, RPL32P3, RPS16, RPS6KL1, S100PBP, SDHAP2,
SELENOF, SENP8, SH3BP5L, SLC1A5, SLC31A1, SLC3A2, SLC7A11, SNORD13, SNORD42B, SOX2-OT, SRRM2, SUPT5H, TAF13, TAF5, TAF6, TAFAZZIN, TBC1D23, TBC1D8, TCEA1, TFDP1, TFPT, TGDS, TIMM23, TIMM23B, TMEM69,
TMTC3, TOMM7, TPD52L1, TPT1, TRAPPC5, TSEN2, TTI2, TUBA3FP, TUBB, TUBE1, TXNL1, UBR1, USP48, USP54, UTP14A, UTP15, UTP25, VAMP8, WASF1, WDR7, WFDC3, YARS1, ZBED3, ZBED3-AS1, ZC3H10,
ZC3H15, ZEB1, ZEB1-AS1, ZMAT2, ZNF219, ZNF341-AS1, ZNF862, ZNHIT6, ZZEF1
